Cell type: Cancer cell, Pancreas, pancreatic cancer
Species: Homo sapiens
Database: CellMarker 2.0
Cell Ontology: CL:0001064
Papers: Genetic and clinical correlates of entosis in pancreatic ductal adenocarcinoma. Modern pathology : an official journal of the United States and Canadian Academy 2020 (PMID 32350415)
Tissue: Pancreas
Condition: pancreatic cancer

Marker genes (5):
- MYCHNSCC: experiment (PMID 32350415)
- MYC (MYC proto-oncogene, bHLH transcription factor): experiment (PMID 32350415)
- KRAS (KRas proto-oncogene, GTPase): experiment (PMID 32350415)
- TP53 (tumor protein p53): experiment (PMID 32350415)
- PDAC: experiment (PMID 32350415)
